Organism: Homo sapiens
Source: miEAA, NPInter mature

microRNAs (6):
hsa-miR-548g-3p hsa-miR-2861 hsa-miR-548c-3p hsa-miR-615-3p hsa-miR-582-3p hsa-miR-339-3p

microRNA set: RHBDF2
